NFYB
Homo sapiens, Harmonizome dataset JASPAR Predicted Transcription Factor Targets

nuclear transcription factor Y, beta. The protein encoded by this gene is one subunit of a trimeric complex, forming a highly conserved transcription factor that binds with high specificity to CCAAT motifs in the promoter regions in a variety of genes. This gene product, subunit B, forms a tight dimer with the C subunit, a prerequisite for subunit A association. The resulting trimer binds to DNA with high specificity and affinity. Subunits B and C each contain a histone-like motif. Observation of the histone nature of these subunits is supported by two types of evidence; protein sequence alignments and experiments with mutants. [provided by RefSeq, Jul 2008] (NCBI Entrez Gene Database, 4801)

Link: http://www.ncbi.nlm.nih.gov/gene/4801
Set type: transcription factor
Association: target gene-transcription factor associations predicted using known transcription factor binding site motifs
Measurement: association by computational motif search

Genes (30):
- ACTB (actin beta)
- ATP1A3 (ATPase Na+/K+ transporting subunit alpha 3)
- ATXN3 (ataxin 3)
- CDK1 (cyclin dependent kinase 1)
- CDKN1B (cyclin dependent kinase inhibitor 1B)
- CHEK2 (checkpoint kinase 2)
- COL1A1 (collagen type I alpha 1 chain)
- CTSL (cathepsin L)
- DDIT3 (DNA damage inducible transcript 3)
- EDF1 (endothelial differentiation related factor 1)
- EPHX1 (epoxide hydrolase 1)
- FCGR2A (Fc gamma receptor IIa)
- FPGS (folylpolyglutamate synthase)
- FTH1 (ferritin heavy chain 1)
- GFI1B (growth factor independent 1B transcriptional repressor)
- GPC3 (glypican 3)
- HBA1 (hemoglobin subunit alpha 1)
- HBA2 (hemoglobin subunit alpha 2)
- HSCB (HscB mitochondrial iron-sulfur cluster cochaperone)
- ID1 (inhibitor of DNA binding 1)
- MME (membrane metalloendopeptidase)
- MTURN (maturin, neural progenitor differentiation regulator homolog)
- NDE1 (nudE neurodevelopment protein 1)
- PTH (parathyroid hormone)
- PTPN6 (protein tyrosine phosphatase non-receptor type 6)
- SCGB2A1 (secretoglobin family 2A member 1)
- SLC25A35 (solute carrier family 25 member 35)
- SP3 (Sp3 transcription factor)
- SREBF2 (sterol regulatory element binding transcription factor 2)
- TOP2A (DNA topoisomerase II alpha)
